Organism: Homo sapiens
Source: ChEA3 tissue library, fibroblast
Content: genes co-expressed with the factor in samples of this tissue

Co-expressed genes (300):
BANF1P4 NIPAL2 ZCCHC14 OR7M1P BP-2168N6.1 MTSS2 IMPG1 RP11-295P22.4 SMARCA2 ZBTB4 GPNMB MXI1 PDZRN3 ZNF358 PKN1 RP11-293D9.2 RP11-445O16.2 PLXNC1 STPG2 ZNF592 OR2H2 TPTE2P3 FBLN2 PAM SNX9
SETBP1 TRANK1 TGFBR3 ANTXR1 WASL RP11-38G5.3 AC125634.1 RAPGEF1 ARHGAP26 PUM1 MLLT6 ZMYND19P1 ABL1 CTDSP2 ARHGAP35 CTD-2540L5.9 ACR HSPE1P19 TTC13 CTC-559E9.9 MTMR3 RP11-597K23.1 RP11-588D3.1 ANGPTL2 RBL2
PLPP7 PDGFRB NR1D1 EVL MMP2 PLEKHM2 THNSL2 KBTBD11 AEBP1 OR1H1P SIK3 REV3L RNFT1P2 PTPRA THBS2 HLA-A RP11-114F3.5 ATF4 KCNT2 MXRA5 HOXA9 TPCN1 HIVEP2 NTN1 KRT32
LRIG3 SBF1 KLF9 ATRN GLIS2 SHOX2 LRRC32 SLIT3 WDTC1 RP11-857B24.2 SH3PXD2B TBKBP1 MED13L NBL1 TXLNB PRICKLE2 ARHGEF11 TMTC2 HDAC5 ZBTB47 AKAP11 PER3 SRC PPP1R3F APLP2
ZNF777 FBLN7 CYBRD1 OSBPL9P2 IQSEC1 STAC RAD51L3-RFFL STRN BMF RAB3IL1 RPS12P20 LAMA4 RPS24P1 IRX1 CIZ1 FAM20A SERPING1 ATXN1L RHOU TM9SF4 MYO1D THRA BRD1 RP11-958N24.1 EVC
LRP3 CTSF PDGFRA C1S CIC ABCA2 MIA3 DNM1 ADAMTS2 NSMF PTPN21 ABR IL1R1 SKI SNX33 IRF2BP1 TCF20 MEF2D FKBP9 ESYT2 UBTD2 RP11-359E7.3 FOXK2 SLC22A23 NHLRC3
PXDC1 DAB2IP PKD1P1 WRNIP1 MAN2A2 NFIX NHSL3 APP GRIA3 LUM COLEC12 TXNIP IGF1R UNC5B TESK1 GRINA PRDM2 NCOA3 NATD1 IRX5 CH25H PDE4A KCNS2 PWWP2B GLI3
PCDHGA11 ADGRA2 IDS STIM1 KLF13 PRKG1 CD109 GOLGB1 CICP26 AC138969.4 DIRAS1 TEF PGRMC1 RNF220 PARP4P3 TNFSF12 RP11-764I5.1 CDON PITPNM1 RP11-477E3.2 CPXM2 ANK2 ADAMTS10 SERBP1P5 RORA
RAB23 TP53BP2 JAK1 CYP7B1 ZNF740 ATP9A HEPH PIK3R2 ALKBH5 RALGDS FABP5P2 NFKBIL1 ARHGAP21 MAZ RP11-802O23.4 GZMM DHX40 PPP1R9B KLHL24 RARA PLXND1 SULF2 MAST2 CBX7 AHRR
KIRREL1 PCDHGA12 BCL6 MID2 CASTOR3P ANO6 HECA OLFML1 PKD1P6 SLC35E2B NCK2 ARID5A HLA-B AXIN2 PKD1 PTGFR FYN COL6A2 TMEM119 ZER1 ZFYVE1 FAM168A PTPRU MMP14 PRRX1
ECHDC3 RP11-546B8.1 KCTD3 AMBRA1 RP5-1100E15.4 JDP2 WIPF1 ZC3H11A PSAP ARHGEF10L FAM151A ATE1 C1R MOXD1 STEAP2 RCAN2 SPOCK1 PLA2R1 ZSWIM8 GUCY1A2 FBXL7 PCDHGB7 POGZ ZNF217 CDC42BPB
MEN1 AXIN1 LAMB2 DPP4 VEGFB FEM1B VGLL4 OCSTAMP YPEL3 ZBTB7B MFAP4 RPL31P56 MLLT1 CLIP2 ARL4C OSR2 NFIL3 EMILIN2 MKRN1 PTK7 CTSO COL3A1 MTCL1 VGLL3 COL6A1

Transcription factor: KLF11 (KLF transcription factor 11)
